Organism: Caenorhabditis elegans
Source: Gene Ontology annotations
Aspect: molecular function
Evidence codes: IBA biological aspect of ancestor; IEA electronic annotation

Genes annotated directly (2):
- msh-2 (DNA mismatch repair proteins mutS family domain-containing protein): contributes to, IBA | enables, IEA
- msh-6 (DNA mismatch repair protein): contributes to, IBA | enables, IEA

Genes annotated directly: enables, IEA (6):
him-14, mlh-1, msh-5, pms-2, rad-51, rfs-1

GO term: ATP-dependent DNA damage sensor activity
A molecule that recognises toxic DNA structures, and initiates a signaling response, driven by ATP hydrolysis.
Identifier: GO:0140664
Synonyms: ATP-dependent DNA damage sensing activity
Parent terms: is a ATP-dependent activity, acting on DNA; is a DNA damage sensor activity
